Organism: Caenorhabditis elegans
Source: WormCat

Genes (109):
- srw-1 (G-protein coupled receptors family 1 profile domain-containing protein)
- srw-10 (G_PROTEIN_RECEP_F1_2 domain-containing protein)
- srw-100 (G-protein coupled receptors family 1 profile domain-containing protein)
- srw-101 (G-protein coupled receptors family 1 profile domain-containing protein)
- srw-102 (G-protein coupled receptors family 1 profile domain-containing protein)
- srw-103 (G-protein coupled receptors family 1 profile domain-containing protein)
- srw-107 (G-protein coupled receptors family 1 profile domain-containing protein)
- srw-108 (G_PROTEIN_RECEP_F1_2 domain-containing protein)
- srw-109 (G-protein coupled receptors family 1 profile domain-containing protein)
- srw-11 (G_PROTEIN_RECEP_F1_2 domain-containing protein)
- srw-111 (G-protein coupled receptors family 1 profile domain-containing protein)
- srw-112 (G-protein coupled receptors family 1 profile domain-containing protein)
- srw-113 (G-protein coupled receptors family 1 profile domain-containing protein)
- srw-115 (G-protein coupled receptors family 1 profile domain-containing protein)
- srw-117 (G-protein coupled receptors family 1 profile domain-containing protein)
- srw-118 (G-protein coupled receptors family 1 profile domain-containing protein)
- srw-119 (G-protein coupled receptors family 1 profile domain-containing protein)
- srw-12 (Serpentine Receptor, class T)
- srw-120 (G-protein coupled receptors family 1 profile domain-containing protein)
- srw-121 (G-protein coupled receptors family 1 profile domain-containing protein)
- srw-122 (G-protein coupled receptors family 1 profile domain-containing protein)
- srw-123 (G-protein coupled receptors family 1 profile domain-containing protein)
- srw-124 (G-protein coupled receptors family 1 profile domain-containing protein)
- srw-127 (G-protein coupled receptors family 1 profile domain-containing protein)
- srw-129 (G-protein coupled receptors family 1 profile domain-containing protein)
- srw-13 (G-protein coupled receptors family 1 profile domain-containing protein)
- srw-130 (G-protein coupled receptors family 1 profile domain-containing protein)
- srw-133 (G-protein coupled receptors family 1 profile domain-containing protein)
- srw-134 (G-protein coupled receptors family 1 profile domain-containing protein)
- srw-135 (uncharacterized protein)
- srw-136 (G-protein coupled receptors family 1 profile domain-containing protein)
- srw-137 (G-protein coupled receptors family 1 profile domain-containing protein)
- srw-138 (G-protein coupled receptors family 1 profile domain-containing protein)
- srw-139 (G-protein coupled receptors family 1 profile domain-containing protein)
- srw-14 (G-protein coupled receptors family 1 profile domain-containing protein)
- srw-140 (G-protein coupled receptors family 1 profile domain-containing protein)
- srw-141 (G-protein coupled receptors family 1 profile domain-containing protein)
- srw-142 (G-protein coupled receptors family 1 profile domain-containing protein)
- srw-143 (G-protein coupled receptors family 1 profile domain-containing protein)
- srw-144 (G-protein coupled receptors family 1 profile domain-containing protein)
- srw-145 (G-protein coupled receptors family 1 profile domain-containing protein)
- srw-15 (G-protein coupled receptors family 1 profile domain-containing protein)
- srw-16 (G-protein coupled receptors family 1 profile domain-containing protein)
- srw-17 (G-protein coupled receptors family 1 profile domain-containing protein)
- srw-19 (G-protein coupled receptors family 1 profile domain-containing protein)
- srw-2 (G-protein coupled receptors family 1 profile domain-containing protein)
- srw-20 (G-protein coupled receptors family 1 profile domain-containing protein)
- srw-21 (G-protein coupled receptors family 1 profile domain-containing protein)
- srw-22 (G-protein coupled receptors family 1 profile domain-containing protein)
- srw-23 (G-protein coupled receptors family 1 profile domain-containing protein)
- srw-24 (G-protein coupled receptors family 1 profile domain-containing protein)
- srw-26 (G-protein coupled receptors family 1 profile domain-containing protein)
- srw-29 (G-protein coupled receptors family 1 profile domain-containing protein)
- srw-3 (G-protein coupled receptors family 1 profile domain-containing protein)
- srw-31 (G-protein coupled receptors family 1 profile domain-containing protein)
- srw-32 (G-protein coupled receptors family 1 profile domain-containing protein)
- srw-33 (G-protein coupled receptors family 1 profile domain-containing protein)
- srw-34 (G-protein coupled receptors family 1 profile domain-containing protein)
- srw-35 (G-protein coupled receptors family 1 profile domain-containing protein)
- srw-36 (G-protein coupled receptors family 1 profile domain-containing protein)
- srw-38 (G-protein coupled receptors family 1 profile domain-containing protein)
- srw-39 (G-protein coupled receptors family 1 profile domain-containing protein)
- srw-4 (G-protein coupled receptors family 1 profile domain-containing protein)
- srw-40 (G-protein coupled receptors family 1 profile domain-containing protein)
- srw-41 (G-protein coupled receptors family 1 profile domain-containing protein)
- srw-42 (G-protein coupled receptors family 1 profile domain-containing protein)
- srw-43 (G-protein coupled receptors family 1 profile domain-containing protein)
- srw-44 (G-protein coupled receptors family 1 profile domain-containing protein)
- srw-48 (G-protein coupled receptors family 1 profile domain-containing protein)
- srw-51 (G-protein coupled receptors family 1 profile domain-containing protein)
- srw-53 (G-protein coupled receptors family 1 profile domain-containing protein)
- srw-54 (G-protein coupled receptors family 1 profile domain-containing protein)
- srw-55 (G-protein coupled receptors family 1 profile domain-containing protein)
- srw-56 (G-protein coupled receptors family 1 profile domain-containing protein)
- srw-57 (G-protein coupled receptors family 1 profile domain-containing protein)
- srw-59 (G-protein coupled receptors family 1 profile domain-containing protein)
- srw-6 (G-protein coupled receptors family 1 profile domain-containing protein)
- srw-60 (G-protein coupled receptors family 1 profile domain-containing protein)
- srw-61 (G-protein coupled receptors family 1 profile domain-containing protein)
- srw-62 (G-protein coupled receptors family 1 profile domain-containing protein)
- srw-63 (G-protein coupled receptors family 1 profile domain-containing protein)
- srw-66 (G-protein coupled receptors family 1 profile domain-containing protein)
- srw-67 (G-protein coupled receptors family 1 profile domain-containing protein)
- srw-68 (G-protein coupled receptors family 1 profile domain-containing protein)
- srw-69 (G-protein coupled receptors family 1 profile domain-containing protein)
- srw-7 (G-protein coupled receptors family 1 profile domain-containing protein)
- srw-71 (G-protein coupled receptors family 1 profile domain-containing protein)
- srw-72 (G_PROTEIN_RECEP_F1_2 domain-containing protein)
- srw-73 (G-protein coupled receptors family 1 profile domain-containing protein)
- srw-76 (G-protein coupled receptors family 1 profile domain-containing protein)
- srw-77 (G_PROTEIN_RECEP_F1_2 domain-containing protein)
- srw-79 (G-protein coupled receptors family 1 profile domain-containing protein)
- srw-8 (G-protein coupled receptors family 1 profile domain-containing protein)
- srw-82 (G-protein coupled receptors family 1 profile domain-containing protein)
- srw-83 (G-protein coupled receptors family 1 profile domain-containing protein)
- srw-84 (G-protein coupled receptors family 1 profile domain-containing protein)
- srw-85 (G_PROTEIN_RECEP_F1_2 domain-containing protein)
- srw-86 (PH domain-containing protein)
- srw-87 (G-protein coupled receptors family 1 profile domain-containing protein)
- srw-88 (G-protein coupled receptors family 1 profile domain-containing protein)
- srw-89 (G-protein coupled receptors family 1 profile domain-containing protein)
- srw-9 (G-protein coupled receptors family 1 profile domain-containing protein)
- srw-90 (G-protein coupled receptors family 1 profile domain-containing protein)
- srw-91 (G-protein coupled receptors family 1 profile domain-containing protein)
- srw-94 (G-protein coupled receptors family 1 profile domain-containing protein)
- srw-95 (G-protein coupled receptors family 1 profile domain-containing protein)
- srw-97 (G-protein coupled receptors family 1 profile domain-containing protein)
- srw-98 (G-protein coupled receptors family 1 profile domain-containing protein)
- srw-99 (G-protein coupled receptors family 1 profile domain-containing protein;G_PROTEIN_RECEP_F1_2 domain-containing protein)

Category: Transmembrane protein: seven transmembrane receptor: srw
